Organism: Homo sapiens
Source: miEAA, miRPathDB Reactome mature

microRNAs (8):
- hsa-miR-200c-3p
- hsa-miR-214-3p
- hsa-miR-296-5p
- hsa-miR-34a-5p
- hsa-miR-34b-3p
- hsa-miR-410-3p
- hsa-miR-449a
- hsa-miR-5695

microRNA set: Constitutive Signaling by NOTCH1 t(7;9)(NOTCH1:M1580 K2555) Translocation Mutant
